Pathway: heme biosynthesis from uroporphyrinogen-III I
Species: Homo sapiens
Database: HumanCyc, ConsensusPathDB

Genes (4):
FECH, CPOX, UROD, PPOX
